Gene set: PMC3470785-NIHMS377161-supplement-12.pdf-886-ATF7 ATF7
Species: Homo sapiens
Database: Enrichr library Rummagene transcription factors
Study: PMC3470785
Set type: gene sets mined from supplementary tables of open-access papers
Resource: https://rummagene.com/

Genes (10):
ATP1A1, BRWD1, GPR26, HID1, KCNQ5, MDM2, MED13, RNF207, RPS27A, TARS3
